# Hypotrichosis-lymphedema-telangiectasia-renal defect syndrome

Organism: Homo sapiens
Source: Orphanet rare diseases and associated genes

An extremely rare syndromic lymphedema disorder characterized by early-onset hypotrichosis, childhood-onset lymphedema, and variable telangiectasia, particularly of the palms.

Associated genes (1):
- SOX18 (SRY-box transcription factor 18): disease-causing germline mutation(s), PMID:24697860

Identifier: ORPHA:69735
Parent terms: is a Primary lymphedema with systemic or visceral involvement; is a Disorder with multisystemic involvement and glomerulopathy
